Organism: Xenopus tropicalis
Source: Gene Ontology annotations
Aspect: biological process
Evidence codes: IBA biological aspect of ancestor; IEA electronic annotation

Genes annotated directly: acts upstream of or within, IEA (27):
- daam1 (dishevelled associated activator of morphogenesis 1)
- pfn2 (profilin 2)
- rock2 (Rho-associated, coiled-coil containing protein kinase 2)
- cfl1 (cofilin 1 (non-muscle))
- fmnl3 (formin like 3)
- xirp2 (xin actin binding repeat containing 2)
- pacsin2 (protein kinase C and casein kinase substrate in neurons 2)
- lmod2 (leiomodin 2)
- flna (filamin A)
- diaph1 (diaphanous related formin 1)
- rock1 (Rho-associated, coiled-coil containing protein kinase 1)
- pfn1 (profilin 1)
- diaph3 (diaphanous related formin 3)
- cfl2 (cofilin 2 (non-muscle))
- xirp1 (xin actin binding repeat containing 1)
- fmnl1 (formin like 1)
- flnc (filamin C)
- flnb (filamin B)
- inf2 (inverted formin, FH2 and WH2 domain containing)
- LOC100125044 (uncharacterized LOC100125044)
- daam2 (dishevelled associated activator of morphogenesis 2)
- rhoq (ras homolog family member Q)
- rhoj (ras homolog family member J)
- diaph2 (diaphanous related formin 2)
- coro7 (coronin 7)
- fmnl2 (formin like 2)
- cdc42ep2 (CDC42 effector protein 2)

Genes annotated directly: acts upstream of or within, IEA | involved in, IBA (8):
capzb parva parvb parvg phactr4 wasf1 wasf2 wasf3

Genes annotated directly: involved in, IBA (61):
acap2, acap3, actn1, actn2, actn3, actn4, aga, amot, amotl1, amotl2, arhgef10, arhgef10l, arhgef17, capza1, capza2, dlc1, ehbp1, ehbp1l1, fhl3, ldb3, limk1, limk2, LOC100490096, LOC100494783, LOC101730247,
LOC101731603, mical2, mical3, micall1, micall2, mink1, ophn1, pdlim1, pdlim3, pdlim4, pdlim5, phactr2, phactr3, plek, senp5, sipa1l1, smtn, smtnl2, specc1, sptan1, sptb, sptbn1, sptbn2, sptbn4, sptbn5,
ssh1, ssh2, ssh3, stard13, stard8, tesk1, tesk2, thsd7a, thsd7b, tln1, tln2

Further genes annotated to more specific terms (216):
acta1, actc1, actr2, actr3, aif1l, alkbh4, anln, arhgap25, arhgap36, arhgap6, arhgef2, arpc1a, arpc1b, arpc2, arpc3, arpc4, arpc5, arpc5l, avil, baiap2, baiap2l1, baiap2l2, brk1, cald1, cap1,
capg, catip, cd2ap, cdc42, cdc42bpa, cdc42bpb, cnn1, cnn2, cnn3, cobl, coro1a, coro1c, coro2a, coro2b, coro6, csrp1, csrp2, csrp3, ctnnd1, cul3, dbn1, dbnl, dmpk, dpysl3, dstn,
elmo1, elmo2, elmo3, enah, epb41, epb41l1, epb41l2, epb41l3, epb41l4a, epb41l4b, epb41l5, ermn, espn, espnl, evl, fam107a, fam171a1, fhod1, fhod3, flii, fmn1, fmn2, frmd3, frmd5, fscn1,
fscn2, gas2, gas2l1, gas2l2, gas2l3, gsn, hip1, hip1r, iqgap1, iqgap2, iqgap3, itgb5, jmy, kash5, kptn, krt8, lcp1, lima1, limd2, llgl1, llgl2, lmo7, lmod3, LOC100485322, LOC100485551,
LOC100488540, LOC100493774, LOC100494817, LOC100496020, LOC100496364, LOC100497498, LOC101733172, LOC101734770, LOC116408406, marcks, MGC76092, mtrr, mybpc1, mybpc2, mybpc3, mybph, myh11, myh7b, myl9, mylk3, myo18b, myo19, myo1a, myo1c, myo1d,
myo1e, myo1e.2, myo1f, myo1h, myo5a, myo5b, myo5c, myo6, myom1, myom2, myom3, nckap1, nckap1l, nebl, neurl2, nrap, pacsin1, pgm5, phactr1, pls1, pls3, pof1b, ppp1r9a, ppp1r9al, ppp1r9b,
rac2, rac3, rflna, rflnb, rhoa, rhoa.2, rhob, rhobtb1, rhobtb2, rhoc, rhof, rhog, rhog2, rhoh, rhou, rhov, rnd1, rnd3, rtkn, scin, setd3, sh3kbp1, shroom1, shroom2, shroom3,
shroom4, snx25, spire1, spire2, svil, tagln, tagln2, tcap, tmod2, tmod3, tmsb10, tmsb15a, tmsb4x, tnfaip1, tnnt1, tnnt2, tnnt3, tpm1, tpm2, tpm3, tpm4, trpv3, trpv4, trpv4l, trpv4l.2,
trpv4l.3, ttc17, ttn, twf1, twf2, vasp, vil1, vill, was, washc1, washc3, washc5, wasl, wasll, whamm, XB5889096

GO term: actin cytoskeleton organization
A process that is carried out at the cellular level which results in the assembly, arrangement of constituent parts, or disassembly of cytoskeletal structures comprising actin filaments and their associated proteins.
Identifier: GO:0030036
Synonyms: actin cytoskeleton organisation
Parent terms: is a cytoskeleton organization; is a actin filament-based process
Child terms with annotated genes: actin filament organization (180); cortical actin cytoskeleton organization (21); actomyosin structure organization (68); myosin filament organization (1); postsynaptic actin cytoskeleton organization (3)
